# protein phosphatase activator activity

Organism: Sus scrofa
Source: Gene Ontology annotations
Aspect: molecular function
Evidence codes: IBA biological aspect of ancestor; IEA electronic annotation

Binds to and increases the activity of a protein phosphatase.

Genes annotated directly (1):
- PPP2R5A (protein phosphatase 2 regulatory subunit B'alpha): contributes to, IEA | enables, IBA

Genes annotated directly: enables, IEA (6):
PPP1R15A, VRK3, AMBRA1, GNA12, B3GAT3, PHACTR4

Genes annotated directly: enables, IBA (7):
PPP4R3A, PPP4R3B, PPP4R3C, PPP2R5D, PPP2R5C, PPP2R5B, TIPRL

Further genes annotated to more specific terms (4):
PTPA, IGFBP3, SLC39A10, VCAN

Identifier: GO:0072542
Parent terms: is a phosphatase activator activity; is a protein phosphatase regulator activity
Child terms with annotated genes: protein tyrosine phosphatase activator activity (4)
